Dihydrofolic acid
Homo sapiens, DSigDB

Evidence: text mining of abstracts

Genes named with it (4):
- DECR1 (2,4-dienoyl-CoA reductase 1): PMID 19697148, 20534574, 21972977, 24122410, 22734697, 21462996
- DHFR (dihydrofolate reductase): PMID 23568807, 21404427, 23420416, 23458706, 21544169, 21744813
- DHFR2 (dihydrofolate reductase 2): PMID 24122410, 24122410, 21876184, 21876184, 21876184
- TYMS (thymidylate synthetase): PMID 20577818, 24053355, 21904052, 23887097, 24652175, 22484375
